Disease: Melkersson-Rosenthal syndrome
Species: Homo sapiens
Database: Rat Genome Database disease ontology annotations
Description: An idiopathic syndrome characterized by one or more of the following; recurrent orofacial swelling, relapsing facial paralysis, and fissured tongue (lingua plicata). The onset is usually in childhood and relapses are common. Cheilitis granulomatosa is a monosymptomatic variant of this condition. (Dermatol Clin 1996 Apr;14(2):371-9; Magalini & Magalini, Dictionary of Medical Syndromes, 4th ed, p531)
Identifier: DOID:1761
Synonyms: cheilitis granulomatosa; Cheilitis Granulomatosa, Facial Neuropathy, Orofacial Edema; cheilitis granulomatosa of Mescher-Melkersson-Rosenthal; Granulomatous Cheilitis; Macrocheilia, Facial Palsy, Edema; Melkerson Rosenthal Syndrome
Parent terms: is a urticaria; is a facial nerve disease; is a cheilitis; is a syndrome
Evidence codes: IEP expression pattern

Genes annotated directly (1):
- HLA-A (major histocompatibility complex, class I, A): IEP PMID:32045706
